molecular function activator activity (GO:0140677)
Mus musculus, miEAA, GO Annotations indirect mature

microRNAs (181):
mmu-miR-3108-5p mmu-miR-17-5p mmu-miR-466b-3p mmu-miR-466l-5p mmu-miR-3470a mmu-miR-1197-3p mmu-miR-129-5p mmu-miR-875-5p mmu-miR-466f-3p mmu-miR-451a mmu-miR-203-5p mmu-miR-34a-5p mmu-miR-712-5p mmu-miR-295-3p mmu-miR-22-3p mmu-miR-204-5p mmu-miR-1b-5p mmu-miR-124-3p mmu-miR-155-5p mmu-miR-125b-5p mmu-miR-1198-5p mmu-miR-3089-5p mmu-miR-30c-5p mmu-miR-296-3p mmu-miR-3082-5p
mmu-miR-146b-5p mmu-miR-680 mmu-miR-486b-5p mmu-miR-760-5p mmu-miR-1192 mmu-miR-693-3p mmu-miR-101b-3p mmu-miR-3064-5p mmu-miR-297c-5p mmu-miR-1187 mmu-miR-302d-3p mmu-miR-126a-3p mmu-miR-200a-3p mmu-miR-129-1-3p mmu-miR-190a-5p mmu-miR-3473c mmu-miR-495-3p mmu-miR-344d-3p mmu-miR-3572-3p mmu-miR-302b-3p mmu-miR-340-5p mmu-miR-27b-3p mmu-miR-302a-3p mmu-miR-96-3p mmu-miR-1199-5p
mmu-miR-1897-5p mmu-miR-465a-5p mmu-miR-466d-5p mmu-miR-466i-5p mmu-miR-3065-5p mmu-miR-433-3p mmu-miR-511-3p mmu-miR-143-3p mmu-miR-5098 mmu-miR-30e-5p mmu-miR-465b-5p mmu-miR-5125 mmu-miR-223-3p mmu-miR-200b-3p mmu-let-7b-5p mmu-miR-3087-3p mmu-miR-342-3p mmu-miR-28b mmu-let-7a-5p mmu-miR-5101 mmu-miR-20a-5p mmu-miR-339-5p mmu-miR-28c mmu-miR-297a-5p mmu-miR-3090-3p
mmu-miR-541-5p mmu-miR-466a-5p mmu-miR-706 mmu-miR-331-3p mmu-miR-669b-5p mmu-miR-9-5p mmu-miR-690 mmu-miR-10b-5p mmu-miR-466i-3p mmu-miR-3058-5p mmu-miR-499-5p mmu-miR-486a-5p mmu-miR-291b-3p mmu-miR-1195 mmu-miR-329-3p mmu-miR-425-5p mmu-miR-301b-3p mmu-miR-1931 mmu-miR-199a-5p mmu-miR-1a-3p mmu-miR-465c-5p mmu-miR-145a-5p mmu-miR-129-2-3p mmu-miR-344e-3p mmu-miR-3470b
mmu-miR-194-5p mmu-miR-144-3p mmu-miR-3971 mmu-miR-3085-3p mmu-miR-669f-3p mmu-miR-466q mmu-miR-466p-5p mmu-miR-133a-3p mmu-miR-125a-5p mmu-miR-1193-3p mmu-miR-466c-3p mmu-miR-335-5p mmu-miR-466e-5p mmu-miR-338-5p mmu-miR-1896 mmu-miR-7a-5p mmu-miR-3110-5p mmu-miR-298-5p mmu-miR-15a-5p mmu-miR-546 mmu-miR-105 mmu-miR-181a-5p mmu-miR-1955-5p mmu-miR-139-5p mmu-miR-217-5p
mmu-miR-3057-5p mmu-miR-205-5p mmu-miR-1224-5p mmu-miR-10a-5p mmu-miR-434-3p mmu-miR-106a-5p mmu-miR-3471 mmu-miR-30a-5p mmu-miR-128-3p mmu-miR-582-5p mmu-miR-335-3p mmu-miR-195a-5p mmu-miR-654-3p mmu-miR-138-5p mmu-miR-350-3p mmu-miR-1897-3p mmu-miR-294-3p mmu-miR-709 mmu-miR-185-5p mmu-miR-5130 mmu-miR-758-3p mmu-miR-877-5p mmu-miR-539-5p mmu-miR-5113 mmu-miR-883a-5p
mmu-miR-291a-3p mmu-miR-384-5p mmu-miR-466k mmu-miR-148a-3p mmu-miR-34b-5p mmu-miR-455-3p mmu-miR-362-3p mmu-miR-362-5p mmu-miR-29b-3p mmu-miR-93-5p mmu-miR-376b-3p mmu-miR-30b-5p mmu-miR-145b mmu-miR-24-3p mmu-miR-759 mmu-miR-410-3p mmu-miR-377-3p mmu-miR-3099-3p mmu-miR-467f mmu-miR-7b-5p mmu-miR-324-3p mmu-miR-328-3p mmu-miR-27a-3p mmu-miR-30d-5p mmu-miR-466p-3p
mmu-miR-19b-3p mmu-miR-297b-5p mmu-miR-106b-5p mmu-miR-343 mmu-miR-149-5p mmu-miR-5128
